Organism: Homo sapiens
Source: Harmonizome
Gene-disease associations curated from genetic association studies

IL10 (sudden infant death syndrome; A syndrome that is characterized by the sudden death of an infant that is not predicted by medical history and remains unexplained after a thorough forensic autopsy and detailed death scene investigation. (Human Disease Ontology, DOID_9007))
LMNA (dyslipidemia and insulin resistance; disease cluster belonging to disease group metabolic (Genetic Association Database))
ACE (calcinosis; diabetes complications; heart valve diseases; hypertension; disease cluster belonging to disease group unknown (Genetic Association Database))
MTA1 (breast cancer cell proliferation using antisense phosphorothioate oligonucleotides; disease cluster belonging to disease group cancer (Genetic Association Database))
BRAF (carcinoma, papillary; neoplasm invasiveness; neoplasm metastasis; thyroid neoplasm; thyroid neoplasms; disease cluster belonging to disease group cancer (Genetic Association Database))
SCARB1 (plasma hdl-cholesterol; disease cluster belonging to disease group metabolic (Genetic Association Database))
MTHFR (leukemia, lymphocytic, acute, l1; leukemia, lymphocytic, acute, l2; precursor cell lymphoblastic leukemia-lymphoma; disease cluster belonging to disease group cancer (Genetic Association Database))
CD14, CXCL8, IL13, IL4R, SPINK5 (inflammation; prenatal exposure delayed effects; recurrence; respiratory sounds; disease cluster belonging to disease group immune (Genetic Association Database))
IL23R, NOD2 (graft vs host disease; hematologic neoplasms; inflammatory bowel disease, nos; inflammatory bowel diseases; recurrence; disease cluster belonging to disease group cancer (Genetic Association Database))
IL10 (gene polymorphism coding for increased il-10 production; disease cluster belonging to disease group cancer (Genetic Association Database))
IL1B, TNF (chronic atrophic gastritis and gastric carcinoma; disease cluster belonging to disease group cancer (Genetic Association Database))
ERCC2, OGG1, XRCC1, XRCC3 (chromosome aberrations; chromosome abnormality; translocation, genetic; disease cluster belonging to disease group unknown (Genetic Association Database))
FTO, PPARG, TNF (insulin resistance; weight loss; disease cluster belonging to disease group metabolic (Genetic Association Database))
SERPINE1 (postprandial variations in fibrinolytic activity; disease cluster belonging to disease group metabolic (Genetic Association Database))
APOA4, APOA5, APOC3, APOE (atherosclerosis, coronary; lipoprotein; disease cluster belonging to disease group cardiovascular (Genetic Association Database))
ESR1 (lipid and apolipoprotein levels; disease cluster belonging to disease group cardiovascular (Genetic Association Database))
TIMP3 (pulmonary fibrosis; pigeon breeders disease; disease cluster belonging to disease group cardiovascular (Genetic Association Database))
F2, F5, MTHFR (fetal growth retardation; thrombophilia; disease cluster belonging to disease group unknown (Genetic Association Database))
HAMP, HFE, TFRC (birth weight; hemochromatosis; precursor cell lymphoblastic leukemia-lymphoma; pregnancy complications; disease cluster belonging to disease group metabolic (Genetic Association Database))
HLA-DRB1 (arthritis, rheumatoid; sjogren's syndrome; disease cluster belonging to disease group immune (Genetic Association Database))
COMP (multiple epiphyseal dysplasia; pseudoachondroplasia; disease cluster belonging to disease group developmental (Genetic Association Database))
VEGFA (carcinoma, squamous cell; mouth neoplasms; neovascularization, pathologic; disease cluster belonging to disease group cancer (Genetic Association Database))
LTA, TNF (cerebral infarction; hypoxia-ischemia, brain; disease cluster belonging to disease group cardiovascular (Genetic Association Database))
ACE (adenocarcinoma; gastritis, atrophic; stomach neoplasms; disease cluster belonging to disease group cancer (Genetic Association Database))
FABP2, NR3C1, POMC, UCP1, UCP3 (body fat; disease cluster belonging to disease group metabolic (Genetic Association Database))
CYP2D7 (genetically deficient metabolism of debrisoquine and other drugs; disease cluster belonging to disease group other (Genetic Association Database))
ESR1, ESR2 (glaucoma, open-angle; vision disorders; disease cluster belonging to disease group vision (Genetic Association Database))
KRAS (mucinous ovarian tumor; disease cluster belonging to disease group other (Genetic Association Database))
MMP9, NOD2, TIMP1, TIMP2 (crohn disease; recurrence; disease cluster belonging to disease group immune (Genetic Association Database))
IL1B, MMP9, MTHFR, VDR (bacterial vaginosis; fetal membranes, premature rupture; vaginosis, bacterial; disease cluster belonging to disease group infection (Genetic Association Database))

Collection: GAD Gene-Disease Associations
